# RP1-20N2.6

Organism: Homo sapiens
Source: miEAA, NPInter mature

microRNAs (2):
- hsa-miR-199a-5p
- hsa-miR-199b-5p
